Therapeutic Target Database, clinical trial target

Drugs by highest clinical status
Phase 3: ASP0113


Target: Cytomegalovirus Deoxyribonucleic acid (CMV DNA)
